Organism: Mus musculus
Source: Enrichr library Allen Brain Atlas
Set type: genes expressed above or below the brain average in a brain structure
Resource: http://www.brain-map.org/

Up-regulated or higher (301):
Rab38, Phtf1, Ccdc77, Irx3, Spdef, Sat1, Cst6, Adora3, Prmt7, Zc3h12c, C3ORF17, Orai3, Lbh, Has2, KRTAP13-2, Srgap1, Cited1, Wdr54, C14ORF93, Klk10, Jmy, Best1, Slc10a2, Msto1, Ldlrad3,
Ddx19b, Adam30, Exph5, Tmem202, Magea10, Wdr11, Gja5, Txk, Tsen15, Ubr7, Jmjd6, Ccr3, Calcb, Wdr59, Bpifb2, Gstm4, Pwwp3b, Myom2, Thg1l, Thoc1, Pcdhgb5, Nr1d2, Poc1b, Zdhhc1, C6ORF141,
Unc45b, Bmpr1a, Gpr68, Or2ag1, Kctd10, Gjd3, Pth, Itgb7, S100a3, Apln, Nog, Pcdhb3, Ggh, Comtd1, S1pr2, Pcolce2, Il10ra, Prr5l, Ankrd9, ACSM2A, Polg2, Nr6a1, Mrap2, Top1mt, Slc6a2,
Nhlrc3, Cblc, Il4ra, Ano10, Cpm, Gng13, Nup35, Nxph4, Zmym1, Tsc1, Nlrp9b, Ifngr2, Adamts2, Ubxn2a, Zbtb44, C2cd3, Nek4, Plpp4, Vegfa, Tspo2, C9ORF89, Tnfrsf13b, Cfap70, Zcchc4, Zbtb8os,
C5ORF28, Gpaa1, Gata3, Gmppb, Fhip2a, Dnm2, Slc19a2, Klhl1, Csad, Or51i1, Nfe2l3, Lypd5, ZNF449, Armcx3, Arl9, Adap2, Tmem71, Nae1, Rbak, Spr, Runx2, Gjb5, C6ORF120, Mnat1, Hmgxb4,
Clec11a, Abcc10, Aqp2, Tsen2, Plin5, C5ORF22, Pkp3, Serpina7, Ano7, Slc25a15, Isl2, L3mbtl4, Slc6a4, Rilp, Socs4, Or4k2, Ptger2, Nox1, Ufd1, Prkaa1, Fli1, Pfkfb2, Pard3b, Hpn, Rab9b,
Prps2, Prox2, Eaf1, Mgat4c, Gdap2, Wnt7a, Apoh, C3ORF14, Zc4h2, Fgf23, Cst8, Spire2, Myadml2, Nipbl, Slc10a5, Dmp1, Tesmin, Ptger4, Arhgap36, Dscc1, Lrrc1, Srpra, Pthlh, Oas2, Cd300a,
Ubd, Nsun4, Lyzl1, Nipal1, Foxp3, Apeh, Itga3, Fbn2, Arfip1, Trabd, Upp2, Tpbg, Enam, Gucy2f, Cnmd, Samd4, Ghrl, Arfgef2, Ndufb4, ZNF454, Fpgs, Vegfd, Icmt, Lgals1, Atp8b1,
Cyp20a1, S100a1, Trim14, Fgd4, Myh7, Ppp3r2, Ctnnal1, Phldb1, Anxa9, Lrp2bp, Plau, Commd9, Pear1, CCT8L2, Mocos, Pfdn4, Nsun3, Ccdc18, Phox2b, Scamp1, Nup210l, Cables2, Tmem52, Fbxo36, UGT1A4,
Pappa, Pdcd2, Glp2r, Igsf10, Hibch, Ranbp6, Pgm3, Parp12, REG1B, Mtap, Pycr3, Slc10a4, Pdgfd, Crygn, Ankrd16, Tpra1, Cyth4, Zbtb12, Ifna4, Nop10, Zfp689, Mob1b, Cgrrf1, Ggps1, Prap1,
Rwdd2a, Erh, Cep290, Xaf1, Orc5, Il18r1, Pxk, Esyt1, Sarnp, Hccs, Lhx4, Pnck, Baz2b, KIAA1614, Fstl1, Hars1, Slc36a4, Dnai1, Vgll2, Faf1, Rps6kb1, Mms22l, Taf3, Tmem167, Rhbdd3,
Rhobtb1, ZNF420, Higd1a, Chat, Acmsd, Rnd3, Tnfrsf13c, Ankar, Apool, Rhcg, Zmat1, Pex7, Abhd16b, Cdk1, C21ORF2, Septin14, Fitm2, Bcl7b, Marveld3, Hsf4, Pla2g1b, Itgb1bp2, Gsc, Pkmyt1, Dpep3,
Atg5

Down-regulated or lower (300):
Aarsd1, Abcb4, Actl6a, Adam17, Aldh3b1, Alkbh3, Ankrd1, Apcs, Apex2, Apol6, Arsj, Asf1a, Asnsd1, Aspm, Asxl3, Baiap2l2, Bbox1, Bcl3, Bend3, Birc3, Bmp3, Brip1, C10ORF62, C12ORF60, C1ORF210,
C1ORF234, C2ORF44, C3ORF52, C8ORF74, C9ORF131, Capsl, Ccdc134, Ccdc180, Ccnb2, Ccnd1, Cd180, Cd300lg, Cd46, Cdca7, Ceacam19, Cep57, Cetn3, Cfap251, Cimap1d, Clec4g, Clpx, Clrn3, Cmklr2, Cntln, Col2a1,
COMMD3-BMI1, Copz1, Coq8b, Cpa5, Cpne8, Crabp2, Crbn, Crhr2, Crip1, Ctss, Cul4b, Cxcl10, Cxcl2, Cxcr4, Cyb561d2, Cyb5rl, Cyp17a1, Cyth2, Cyyr1, Dapk2, Dctn4, Dcx, Dedd2, DEFB116, Dennd10,
Dmrta1, Dph3, Dpy19l1, Dpy19l2, Dpyd, Drc11, Dtl, Ebi3, Eef1b2, Eif2s1, Emilin3, Ercc8, Etfdh, Exosc2, Fam76a, Fam81b, Fastkd5, Fbxw4, Fermt2, Fgf3, Flrt1, Fmnl3, Foxg1, Galnt4, Gata5,
Gemin5, Gfra3, Glt6d1, Gnpnat1, Gp6, Gpat3, Gpc4, Gpr179, Gpr19, Gpr4, Gpr55, Grhl2, Gstm1, Gtf2a2, Gucy1b1, Hebp2, Hnf4g, Hsd17b14, Hsf2, Hspa13, Hycc1, Il12rb1, Il4, Il7r, Irf6,
Irf8, Islr2, Itga1, Itih1, Kcnk7, KIAA1751, Kif18a, Kif6, Klkb1, Krt17, Krt28, Krt81, Krtcap2, Leo1, Limk1, Lingo2, LOC101929327, LOC730159, Lrrc52, Lrrc8d, Lrtm1, Lsm1, Lsm10, Lsm5, Lsp1,
Ltf, Lum, Lypd6, Mael, Mageb5, Mapk1ip1l, Marco, Mcm2, Meig1, Meox2, Mid1, Mier2, Miox, Mlana, Mos, Morn1, Mrpl50, Ms4a13, Mtch1, Musk, Ncapg2, Nccrp1, Nck2, Ndc80, Ndufa7,
Nek5, Nek8, Nexn, Nfkb2, Nt5dc1, Nudt6, Odam, Or10q1, Or10w1, OR2T8, Or4m1, Or56a3, Osgin2, Pcca, Pck2, Pcsk4, Pigf, Pgpep1l, Pheta2, Phox2a, Pilrb1, Pja2, Pkd1l1, Pkd1l2, Pkp4,
Plek, Plekhm3, Plxnc1, Pms1, Pnrc2, Poldip3, Pou5f1, Ppip5k2, Pprc1, Prelid2, Prph2, Prr9, Psme3ip1, Ptgs2, Ptpn1, Ptx3, Pudp, Pus3, Qprt, Rab11fip3, Ramp1, Ramp2, Raver1, Rbbp9, Rcor2,
Rfx3, Rgs9bp, Ripk3, Rnf151, Rnf186, Rnf2, Rpl30, Rpp21, Rras2, RSPH3, Scn7a, Sebox, Selp, Setbp1, Shmt1, Skap1, Slc16a3, Slc22a23, Gda, Slc25a47, Slc37a2, Slc4a1, Lat2, SLCO1B3, SLCO6A1,
Slfnl1, Snapc2, Socs3, Spaca1, Spef1, Spmap2, Srsf11, Sspn, Sulf1, Syce3, T, Tac2, Tagln2, Tapbpl, Tfap2d, Tgm6, Thsd4, Ticam1, Tlr9, Tmem119, Tmem183a, Tmem237, Tmem38b, Tmem54, Tnfsf13,
Tnfsf18, Toe1, Trim27, Trip13, Ttll10, Txn2, Uba1, Ucp1, Ung, Upf3b, Upk3b, Utp18, Vps54, Vwa3a, Wbp2nl, Wdr74, Wdr86, Wfdc5, Xkr5, Xkr9, Zbtb2, Zc3h10, Zdhhc22, Zfp518a, Zw10

Gene set: Koelliker-Fuse subnucleus
